Regulator: POU4F2 (POU class 4 homeobox 2)
Species: Homo sapiens
Database: RegNetwork

Targets (3):
CCND1, ESR1, HSP90AA1
